# guanyl nucleotide binding

Organism: Caenorhabditis elegans
Source: Gene Ontology annotations
Aspect: molecular function
Evidence codes: IEA electronic annotation

Binding to a guanyl nucleotide, consisting of guanosine esterified with (ortho)phosphate.

Genes annotated directly: enables, IEA (21):
goa-1 gpa-1 gpa-10 gpa-11 gpa-12 gpa-13 gpa-14 gpa-15 gpa-16 gpa-17 gpa-18 gpa-2 gpa-3 gpa-4 gpa-5 gpa-6 gpa-7 gpa-8 gpa-9 gsa-1 odr-3

Further genes annotated to more specific terms (155):
adss-1, aex-6, arc-1, arf-1, arf-5, arf-6, arl-1, arl-13, arl-3, arl-5, arl-6, arl-8, atln-2, B0207.6, ben-1, C02F5.3, C26E6.12, C52B11.5, C53H9.2, C56E6.2, cdc-42, ced-10, cgp-1, che-6, chw-1,
cng-1, cng-2, cng-3, cnt-2, crp-1, D1081.4, drn-1, drp-1, dyn-1, eat-3, eef-1A.1, eef-1A.2, eef-2, efsc-1, eftu-2, eif-2gamma, eral-1, erfa-3, evl-20, exc-1, F08G12.1, F20D6.8, F21D5.7, F38A1.8, F46B6.4,
F46B6.6, fzo-1, gex-4, gfm-1, glo-1, hbs-1, iffb-1, K10C3.5, kbrl-1, let-60, M01E5.2, mec-12, mec-7, mig-2, miro-1, mmaa-1, mtcu-1, mtg-1, ngp-1, noa-1, nog-1, nst-1, ola-1, pak-1, pck-1,
pck-2, pck-3, R186.3, rab-1, rab-10, rab-11.1, rab-11.2, rab-14, rab-18, rab-19, rab-21, rab-28, rab-3, rab-30, rab-33, rab-35, rab-37, rab-39, rab-5, rab-6.1, rab-6.2, rab-7, rab-8, rabr-1, rabr-2,
rabr-3, rabr-4, rac-2, raga-1, ragc-1, ral-1, ran-1, rap-1, rap-2, rap-3, ras-1, ras-2, rheb-1, rho-1, rme-1, rsef-1, sar-1, slfl-5, ssr-2, sucg-1, T26C12.3, T28D6.6, tag-335, tax-2, tax-4,
tba-1, tba-2, tba-4, tba-5, tba-6, tba-7, tba-8, tba-9, tbb-1, tbb-2, tbb-4, tbb-6, tbg-1, tufm-2, unc-108, unc-132, unc-59, unc-61, W04C9.5, warf-1, Y116A8C.10, Y119D3B.14, Y19D2B.1, Y52B11A.4, Y54E10BR.2,
Y61A9LA.10, Y71F9AR.2, Y71H2AM.12, ZK1236.1, ZK669.5

Identifier: GO:0019001
Parent terms: is a purine nucleotide binding
Child terms with annotated genes: guanyl ribonucleotide binding (165)
